# abnormal pelvic girdle bone morphology

Organism: Mus musculus (genes given as human orthologs)
Source: Harmonizome dataset MPO Gene-Phenotype Associations
Set type: phenotype
Association: gene-phenotype associations from phenotyping studies of knockout mice
Measurement: association by various assays depending on phenotype

any structural anomaly of the bones of the pelvis by which the limbs attach to the axial skeleton (Mammalian Phenotype Ontology, MP_0004509)

Genes (51):
AKAP9, ALX4, ARPC2, ARSB, BMPER, CHST11, COL10A1, COL1A1, COL2A1, COMP, CPAP, CREB3L1, DACT1, EYA1, FBN1, FGF10, FGFR2, FGFRL1, FIGN, FIRRM, GLI3, HDAC2, HOXC10, HOXD11, HSPG2,
ITGB1BP1, LMX1B, MYO7A, MYSM1, NPR2, PAPPA2, PBX1, PCSK5, PDGFRA, PHEX, PITX1, RLN1, RUNX2, SCNN1B, SCYL1, SH3PXD2B, SIK3, SLC35D1, SMPD3, SOX9, TBX3, TBX4, TBXT, TCF4, TNFSF11,
TP63

Link: http://www.informatics.jax.org/searches/Phat.cgi?id=MP:0004509
